Organism: Mus musculus
Source: Enrichr library KOMP2 Mouse Phenotypes 2022
Set type: genes associated with a phenotype
Resource: https://www.mousephenotype.org/

Genes (307):
Kmt2e, Gas7, Cgas, Smc6, Xxylt1, Nup205, Dlk1, Agbl1, Herc1, Tulp3, Preb, Pbx3, Tmem132a, Stard3nl, Ankrd10, Tex2, Cyb561, Myo7a, Rab28, Mecom, Grm3, Tmem161b, Cep250, Tcf20, Vps25,
Trip13, Prc1, Rbm45, Mtarc2, Gnl1, Lepr, Lysmd1, Mc3r, Lmod3, Ythdc2, Thoc1, Fndc3a, Trpa1, Ube4a, Htr2b, Emc8, Flnc, Letmd1, Fbxo11, Alg9, Uhrf2, Usp13, Nans, Prr5, Kbtbd8,
Fam81b, Qrsl1, Tox2, Tatdn3, Esr2, Spidr, Kiss1r, Mamld1, Cyp19a1, Tceal1, Tspan9, Gpr15, Ube2j2, Rln3, Adora2a, Tspan13, Eomes, Trim35, Zmym2, Ghrhr, Ankrd11, Cystm1, Xbp1, Mpzl2, Myl2,
Cep19, Emc3, E2f3, Mapre3, F7, Nhlh2, Aptx, Klhdc2, Chrna9, Txnip, Thsd7a, Zdhhc19, Akt2, Ik, Mcu, Cisd2, Ghrh, Grik4, Flnb, Cnot4, Taf5, Rnase10, P3h1, Ypel4, Ufsp2,
Bbs5, Fshr, Alg8, Ncbp3, Hectd3, Atl2, Gng13, Pparg, Fzd3, Gmds, Sfrp1, Tmem129, Shh, Frmd5, Myh1, Cmpk2, Mysm1, Npy5r, Fyttd1, Greb1l, Ptgr1, Dnd1, Jmjd6, Rbpms2, Dpp8,
Upb1, Epas1, Cdipt, Elmod2, Rsbn1, Epc1, Cbx4, Pdia6, Borcs6, Trim37, Spg11, Depdc5, P2ry14, Abhd8, Cebpz, Adam32, Tmem108, Dguok, Alpk2, F2, Gsto1, Irak2, Hsf2bp, Kptn, Ccdc8,
Osbpl11, Mmaa, Chrnb2, Adamts16, Padi3, Ube3c, Usp40, Mrap2, Adcy3, Anapc7, Selenok, Dnase1l2, Prpf31, Sema4d, Enox1, Pttg1ip, Arl10, Mylk4, Trappc9, Tmem63c, Swt1, Pigf, Duoxa2, Fbf1, Cfi,
Coq8b, Slc25a21, Tram1, Ric8a, Mrps35, Lce1f, Ptp4a2, Ptk7, Camsap3, Pth1r, Stag3, Ascc3, Clrn2, Tfeb, Gnaz, Trappc10, Ppp2r5c, Serac1, Fut4, Fgf10, Slc20a2, Sfrp2, Med25, Tnfaip1, Mpv17l2,
Ap1g1, Phex, Neurod2, Ylpm1, Slc37a1, Zfp92, Penk, Hdgfl3, Pias2, Syce2, Fndc9, Mllt3, Ube2j1, Ace2, Mier1, Tacr3, Telo2, Kdg4, Alg13, Gfi1b, G2e3, Tusc1, Kti12, Baz2b, Trpc3,
Clpp, Hmgn1, Pdss2, Camk1d, Rsu1, Xylb, Gimap6, Aspm, Atg4a, Usp38, Celsr1, Inpp5a, Minar2, Ppp3ca, Wdr47, Ndufa10, Pigz, Fos, Ppp5c, Pfdn5, Rwdd1, Coq2, Ablim1, Krt75, Atp8b4,
Phkb, Bckdhb, Mta1, Becn1, Ufm1, Agpat4, Nexmif, Mars2, Pkn1, Pak1, Syk, Prdm14, Cdc27, Fadd, Rhbdf2, Stau2, Vps13b, Il31ra, Hhatl, Tmem9b, Cyp17a1, Mettl26, Mtmr1, Gabrg3, Rgs4, Apmap,
Fgl1, Pals2, Epx, Dnmt3a, Grin2d, Mrps22, Pxk, Sun1, Pcyox1l, Slc25a15, Pde8a, Gemin4, Gys2, Gtf2a1, Lrrk1, Spn, Slc25a18, Heca, Dmxl2, Prob1, Tead1, Sst, Mocos, Ech1, Cpt1c,
Cd200, Iqsec3, Nsd3, Micu1, Fancl, Spns1

Gene list: Increased Total Body Fat Amount (MP:0010024)
